C22orf43
Homo sapiens, miEAA, NPInter mature

microRNAs (176):
hsa-miR-186-3p hsa-miR-422a hsa-miR-23a-3p hsa-miR-193b-3p hsa-miR-499a-3p hsa-miR-520e-3p hsa-miR-224-5p hsa-miR-503-3p hsa-miR-378e hsa-miR-431-5p hsa-miR-3118 hsa-miR-370-3p hsa-miR-18a-3p hsa-miR-409-5p hsa-miR-373-3p hsa-miR-450a-1-3p hsa-miR-3139 hsa-miR-320b hsa-miR-425-5p hsa-miR-129-5p hsa-miR-519d-3p hsa-miR-31-5p hsa-miR-34a-3p hsa-miR-502-5p hsa-miR-542-3p
hsa-miR-3184-3p hsa-miR-302a-3p hsa-miR-424-5p hsa-miR-379-3p hsa-miR-302b-3p hsa-miR-140-3p hsa-miR-28-3p hsa-miR-326 hsa-miR-204-3p hsa-miR-151a-3p hsa-miR-218-1-3p hsa-miR-330-3p hsa-miR-25-3p hsa-miR-130b-3p hsa-miR-4306 hsa-miR-520d-5p hsa-miR-329-3p hsa-miR-4295 hsa-miR-1271-3p hsa-miR-708-3p hsa-miR-382-5p hsa-miR-199a-5p hsa-miR-300 hsa-miR-92a-1-5p hsa-miR-339-5p
hsa-miR-520b-3p hsa-miR-103a-2-5p hsa-miR-489-3p hsa-miR-744-3p hsa-miR-423-5p hsa-miR-202-3p hsa-miR-760 hsa-miR-142-3p hsa-miR-1298-5p hsa-miR-520a-5p hsa-miR-3529-5p hsa-miR-378d hsa-miR-1306-3p hsa-miR-29b-2-5p hsa-miR-299-3p hsa-miR-33b-3p hsa-miR-217-5p hsa-miR-6835-3p hsa-miR-23c hsa-miR-302e hsa-miR-184 hsa-miR-5590-3p hsa-miR-10a-3p hsa-miR-320d hsa-miR-665
hsa-miR-342-3p hsa-miR-216a-3p hsa-miR-27b-3p hsa-miR-129-2-3p hsa-miR-4735-5p hsa-miR-485-3p hsa-miR-22-3p hsa-miR-4644 hsa-miR-302d-3p hsa-miR-338-3p hsa-miR-138-2-3p hsa-miR-491-3p hsa-miR-362-5p hsa-miR-18b-5p hsa-miR-378h hsa-miR-331-3p hsa-miR-185-3p hsa-miR-15b-5p hsa-miR-381-3p hsa-miR-3666 hsa-miR-493-5p hsa-miR-196b-3p hsa-miR-125b-5p hsa-miR-29a-5p hsa-miR-494-3p
hsa-miR-125a-3p hsa-miR-149-3p hsa-miR-7-2-3p hsa-miR-670-5p hsa-miR-495-3p hsa-miR-520c-3p hsa-miR-526b-3p hsa-miR-106a-3p hsa-miR-874-3p hsa-miR-490-3p hsa-miR-144-3p hsa-miR-486-3p hsa-miR-301a-3p hsa-miR-501-3p hsa-miR-195-3p hsa-miR-154-3p hsa-miR-10b-3p hsa-miR-346 hsa-miR-378f hsa-miR-449a hsa-miR-335-3p hsa-miR-3064-3p hsa-miR-449b-3p hsa-miR-21-3p hsa-miR-372-3p
hsa-miR-488-3p hsa-miR-135b-5p hsa-miR-130a-3p hsa-miR-296-3p hsa-miR-96-5p hsa-miR-136-3p hsa-miR-6893-3p hsa-miR-378a-5p hsa-miR-5688 hsa-miR-199b-5p hsa-miR-543 hsa-miR-19b-1-5p hsa-miR-1224-3p hsa-miR-219a-5p hsa-miR-320c hsa-miR-205-5p hsa-miR-301b-3p hsa-miR-134-5p hsa-miR-208b-3p hsa-miR-378b hsa-miR-539-3p hsa-miR-4262 hsa-miR-211-3p hsa-miR-181b-3p hsa-miR-590-3p
hsa-miR-4429 hsa-miR-212-5p hsa-miR-1197 hsa-miR-4319 hsa-miR-532-3p hsa-miR-182-3p hsa-miR-6504-3p hsa-miR-34c-5p hsa-miR-93-3p hsa-miR-6884-5p hsa-miR-20b-3p hsa-miR-23b-3p hsa-miR-378i hsa-miR-6088 hsa-miR-208a-3p hsa-miR-378c hsa-miR-487a-3p hsa-miR-16-1-3p hsa-miR-324-3p hsa-miR-106b-3p hsa-miR-497-3p hsa-miR-454-3p hsa-miR-9-5p hsa-miR-221-3p hsa-miR-582-3p
hsa-miR-376c-3p
